# L-leucine transport

Organism: Sus scrofa
Source: Gene Ontology annotations
Aspect: biological process
Evidence codes: IBA biological aspect of ancestor; IEA electronic annotation

The directed movement of L-leucine, 2-amino-4-methylpentanoic acid, into, out of or within a cell, or between cells, by means of some agent such as a transporter or pore.

Genes annotated directly (5):
- SLC6A15 (solute carrier family 6 member 15): involved in, IBA; IEA
- SLC7A8 (solute carrier family 7 member 8): involved in, IEA
- SLC6A17 (solute carrier family 6 member 17): involved in, IBA
- LLGL2 (LLGL scribble cell polarity complex component 2): involved in, IEA
- SLC43A1 (solute carrier family 43 member 1): involved in, IEA

Further genes annotated to more specific terms (1):
SLC7A4

Identifier: GO:0015820
Parent terms: is a branched-chain amino acid transport; is a neutral amino acid transport; is a L-amino acid transport
Child terms with annotated genes: L-leucine import across plasma membrane (2)
